Organism: Homo sapiens
Source: Human Protein Atlas (part 6 of 8)

Genes, continued:
- PTPN3: (validated, p 3.42e-10)
- LIG1: (potential, p 3.74e-6)
- METTL27: (validated, p 2.17e-7)
- KLC4: (validated, p 1.08e-8)
- KLHL13: (potential, p 3.81e-6)
- WAC: (potential, p 8.25e-7)
- ZCCHC17 (zinc finger CCHC-type containing 17): (potential, p 1.78e-4)
- TMEM131: (potential, p 1.70e-5)
- VWCE: (potential, p 5.96e-4)
- GOT2: (potential, p 1.20e-4)
- PHLDB3 (pleckstrin homology like domain family B member 3): (potential, p 4.36e-4)
- RNF43: (validated, p 6.02e-5)
- RBM25: (validated, p 1.98e-5)
- CUL7: (potential, p 5.88e-5)
- UHRF2: (potential, p 9.44e-7)
- XPO1: (potential, p 1.38e-4)
- ZSCAN12: (potential, p 2.61e-4)
- SRGAP2B: (potential, p 4.77e-5)
- CBX1 (chromobox 1): (potential, p 5.75e-4)
- VAMP7: (potential, p 1.98e-7)
- CAMK2N1 (calcium/calmodulin dependent protein kinase II inhibitor 1): (validated, p 2.92e-7)
- SLC6A12: (potential, p 5.55e-5)
- DDB1: (potential, p 2.28e-8)
- ADD3: (potential, p 2.65e-9)
- KIF5B: (potential, p 4.24e-5)
- BFAR: (potential, p 3.20e-8)
- STX6: (potential, p 9.02e-4)
- EIF4G1: (potential, p 6.40e-5)
- KDM3A: (potential, p 5.03e-5)
- RPA1: (potential, p 1.16e-6)
- SLC44A4: (potential, p 1.23e-4)
- MPP7: (potential, p 7.31e-8)
- NUDT2: (potential, p 1.33e-4)
- FABP1: (potential, p 1.49e-5)
- CDYL: (potential, p 2.27e-6)
- ECH1 (enoyl-CoA hydratase 1): (potential, p 5.12e-8)
- PSPH: (potential, p 3.01e-5)
- AGMO: (potential, p 4.69e-6)
- CDC42EP3: (potential, p 4.20e-5)
- SIGLEC8: (potential, p 9.39e-4)
- VPS36: (potential, p 4.82e-8)
- FARS2: (potential, p 1.38e-7)
- BCL2L10: (potential, p 6.82e-4)
- ARID1A: (potential, p 1.00e-4)
- NOSTRIN: (validated, p 9.20e-12)
- PLVAP: (validated, p 1.05e-7)
- VPS13A (vacuolar protein sorting 13 homolog A): (potential, p 6.84e-6)
- PPA1: (potential, p 4.40e-4)
- PRKCE: (potential, p 1.41e-10)
- WTIP: (potential, p 2.07e-4)
- MARK2: (potential, p 2.47e-6)
- SCGB1D2: (validated, p 1.10e-6)
- PLRG1: (validated, p 1.83e-11)
- THBD: (potential, p 3.82e-4)
- ASB13: (potential, p 9.69e-9)
- RABGEF1: (potential, p 4.86e-4)
- PRDM10: (validated, p 7.99e-4)
- MINDY4: (validated, p 5.63e-7)
- CEP120: (validated, p 1.09e-10)
- CUL5: (potential, p 2.07e-6)
- HERC6: (validated, p 8.00e-4)
- RBMS3: (validated, p 4.14e-4)
- ARL2BP: (potential, p 1.78e-5)
- DEDD2: (potential, p 6.86e-5)
- DHDDS: (potential, p 1.91e-6)
- ZNF84: (potential, p 3.08e-4)
- LCOR: (potential, p 2.25e-4)
- ARHGEF15: (validated, p 3.14e-7)
- RNF138: (potential, p 7.01e-4)
- ADORA2A: (potential, p 8.35e-4)
- DDX10: (potential, p 1.09e-5)
- SELENOP: (validated, p 1.06e-10)
- SLC35C1: (potential, p 1.82e-4)
- CTBS: (potential, p 7.85e-4)
- FAM110C: (potential, p 5.66e-8)
- DYNC2LI1: (potential, p 1.52e-7)
- LTN1: (potential, p 5.45e-4)
- METAP1: (potential, p 1.65e-7)
- ZFYVE21: (potential, p 3.56e-5)
- ZNF704: (validated, p 3.48e-10)
- RIF1: (potential, p 1.71e-4)
- ACOT4 (acyl-CoA thioesterase 4): (potential, p 3.00e-7)
- ACTR3: (potential, p 1.85e-5)
- GEMIN5: (potential, p 1.25e-6)
- ITPR1 (inositol 1,4,5-trisphosphate receptor type 1): (potential, p 2.27e-4)
- SMAD3: (potential, p 1.36e-4)
- WBP1L: (potential, p 7.42e-8)
- ARL3: (potential, p 3.95e-6)
- ACSM3: (potential, p 1.36e-6)
- EPB41L3: (potential, p 2.61e-5)
- PRMT9: (validated, p 4.45e-10)
- SLC22A8: (potential, p 3.23e-9)
- TOB2: (validated, p 3.45e-9)
- PCBD2: (potential, p 2.16e-4)
- ZMAT2: (potential, p 1.12e-6)
- APLP2: (potential, p 9.06e-6)
- ZNF174: (potential, p 4.37e-4)
- PRPF6: (potential, p 4.07e-5)
- TKFC: (potential, p 2.11e-8)
- COMMD2: (potential, p 4.80e-6)
- VPS37A: (potential, p 2.52e-4)
- RCAN3 (regulator of calcineurin 3): (potential, p 5.46e-5)
- ZNF675: (potential, p 8.03e-4)
- MS4A2: (validated, p 7.36e-4)
- RAB11FIP4: (potential, p 6.82e-8)
- ATP7A: (potential, p 8.04e-5)
- AKR7A2: (potential, p 3.13e-7)
- TNFAIP6: (potential, p 1.03e-5)
- IFT70B: (potential, p 5.42e-5)
- PTPN4: (potential, p 9.38e-4)
- TMEM18: (potential, p 2.38e-8)
- GGT1: (potential, p 1.44e-4)
- BTBD6: (potential, p 1.12e-4)
- CDC26: (potential, p 7.57e-6)
- NUDT9 (nudix hydrolase 9): (validated, p 2.89e-9)
- MAP2: (validated, p 2.05e-5)
- EPB41L2: (potential, p 1.92e-6)
- EZH1: (validated, p 3.55e-5)
- NBEA: (potential, p 9.49e-10)
- PCCA: (validated, p 2.50e-9)
- SMURF2: (validated, p 1.66e-6)
- CUL4A: (potential, p 4.58e-4)
- ASH2L: (potential, p 1.81e-6)
- RPTOR: (potential, p 1.68e-4)
- ACACB: (validated, p 2.51e-4)
- LRIF1: (potential, p 3.09e-5)
- ARHGAP6: (validated, p 7.27e-10)
- CTR9: (validated, p 1.86e-7)
- IL17RD: (validated, p 7.32e-9)
- LPP: (potential, p 3.76e-6)
- PCTP: (potential, p 3.20e-6)
- PGD: (potential, p 7.54e-4)
- GNAI3: (potential, p 5.45e-7)
- MFSD11: (potential, p 5.84e-4)
- AJAP1: (validated, p 5.70e-11)
- SLC16A12: (potential, p 0.00e+0)
- P2RY13 (purinergic receptor P2Y13): (potential, p 3.38e-5)
- TTC3: (potential, p 2.32e-4)
- NFIB: (validated, p 2.90e-7)
- BLOC1S6: (potential, p 8.58e-6)
- LMO2 (LIM domain only 2): (potential, p 5.47e-7)
- ATMIN (ATM interactor): (potential, p 1.12e-5)
- SLC25A48: (potential, p 4.30e-7)
- SNX13: (potential, p 5.43e-7)
- GPR107: (potential, p 5.98e-7)
- ZNF442: (potential, p 2.52e-4)
- LRP1: (potential, p 4.04e-4)
- SLC41A1: (potential, p 7.98e-8)
- FAAH2: (validated, p 4.41e-10)
- CTTNBP2NL: (validated, p 2.47e-8)
- GPBP1: (validated, p 2.11e-6)
- ABCF3: (potential, p 4.66e-6)
- MIEF1: (potential, p 1.61e-5)
- ING2: (potential, p 2.14e-5)
- FIBP: (potential, p 2.08e-4)
- VAMP8: (potential, p 2.92e-4)
- TMEM82: (potential, p 9.85e-9)
- IRAK3: (potential, p 4.50e-4)
- ZNF143: (validated, p 1.41e-4)
- P2RY1: (potential, p 2.89e-4)
- RNF114: (potential, p 1.07e-6)
- PAH: (potential, p 4.17e-5)
- RNF41: (potential, p 1.36e-8)
- PPP2R5D: (validated, p 5.21e-5)
- FBXW11: (potential, p 2.93e-9)
- AP3M1: (potential, p 6.73e-5)
- MTRES1: (potential, p 3.50e-4)
- FAXDC2: (validated, p 5.11e-7)
- ATP2C1: (potential, p 2.61e-6)
- CNN3: (potential, p 1.94e-8)
- IKZF5: (validated, p 4.80e-7)
- GYPC: (potential, p 2.09e-4)
- RDH11: (potential, p 2.74e-6)
- ATP6AP1: (potential, p 2.45e-7)
- GPT: (potential, p 1.26e-5)
- RPS3A: (validated, p 7.18e-6)
- PCNA: (potential, p 4.61e-4)
- BBS1: (potential, p 7.01e-10)
- SLCO2A1: (validated, p 7.38e-11)
- NEGR1: (potential, p 9.40e-4)
- ZNF366: (validated, p 7.97e-10)
- DNAI7: (potential, p 4.15e-4)
- COA3: (potential, p 5.16e-4)
- MRM3: (potential, p 5.68e-7)
- MMP15: (potential, p 4.08e-4)
- PRNP: (potential, p 3.02e-4)
- EAPP: (potential, p 3.28e-8)
- CREB1: (potential, p 8.47e-6)
- ZNF614: (validated, p 7.07e-6)
- MRPL49: (potential, p 7.92e-12)
- YTHDF3: (potential, p 1.64e-5)
- GGH (gamma-glutamyl hydrolase): (potential, p 8.01e-4)
- DYNLL2: (validated, p 5.92e-10)
- CENPC: (validated, p 2.62e-5)
- HEBP1: (potential, p 7.31e-4)
- GSE1: (potential, p 5.01e-4)
- SLC39A5: (potential, p 3.66e-9)
- FAM161A: (potential, p 9.19e-7)
- PCDHGA2: (potential, p 2.66e-6)
- RTN1 (reticulon 1): (potential, p 5.63e-6)
- NCALD: (potential, p 1.16e-6)
- DARS1: (validated, p 5.47e-8)
- CLN6: (potential, p 3.54e-7)
- RBM15B: (potential, p 6.06e-4)
- MTHFD2L: (potential, p 1.89e-5)
- BCL10 (BCL10 immune signaling adaptor): (validated, p 1.52e-10)
- SYT11: (potential, p 1.45e-4)
- KCTD20: (potential, p 1.44e-5)
- HEPH: (validated, p 7.38e-6)
- AHSA1: (potential, p 7.83e-4)
- ADAM10: (potential, p 5.99e-6)
- CPNE3: (potential, p 5.02e-8)
- TMEM98: (potential, p 3.88e-4)
- TBC1D17: (potential, p 3.14e-4)
- EPS15: (potential, p 4.59e-5)
- GABRB3: (validated, p 7.47e-9)
- HHLA2: (potential, p 4.40e-8)
- ITPK1: (potential, p 3.27e-5)
- SH3RF3 (SH3 domain containing ring finger 3): (potential, p 9.85e-4)
- ZNF511-PRAP1: (potential, p 4.71e-4)
- CDS2: (validated, p 1.47e-7)
- HIPK2: (potential, p 2.48e-9)
- CAB39: (potential, p 2.27e-6)
- ADARB1: (validated, p 3.41e-4)
- ATL1: (validated, p 2.15e-7)
- RASA1: (potential, p 6.85e-4)
- ABTB1: (potential, p 9.69e-4)
- ARLN: (validated, p 1.67e-9)
- CRHBP: (validated, p 1.79e-10)
- C1QTNF12: (potential, p 8.56e-4)
- GPR108: (potential, p 1.26e-11)
- BBIP1: (potential, p 2.28e-6)
- TASOR: (potential, p 1.90e-7)
- GLRX: (potential, p 9.76e-8)
- BBX: (potential, p 2.16e-5)
- INPP1: (potential, p 1.84e-7)
- ZCCHC8: (potential, p 1.13e-4)
- PEPD: (potential, p 1.87e-7)
- CDKN1A: (potential, p 1.39e-5)
- SESN1: (validated, p 6.05e-7)
- GIPC3 (GIPC PDZ domain containing family member 3): (validated, p 5.48e-5)
- GLCCI1: (potential, p 1.11e-5)
- SETDB2: (potential, p 9.24e-6)
- NCOR1: (validated, p 7.87e-9)
- SPTAN1: (validated, p 4.05e-9)
- RASSF6: (potential, p 9.39e-7)
- SENP8: (validated, p 2.47e-10)
- GOSR1: (validated, p 1.85e-5)
- TXNRD1: (potential, p 2.34e-4)
- PAIP2B: (validated, p 4.39e-12)
- NUMB (NUMB endocytic adaptor protein): (validated, p 3.41e-7)
- ORC4: (potential, p 5.60e-9)
- HNRNPA1: (potential, p 3.11e-6)
- RO60: (potential, p 4.27e-5)
- OSTF1: (potential, p 1.07e-4)
- NXNL2 (nucleoredoxin like 2): (potential, p 3.41e-5)
- MTRF1: (validated, p 2.78e-5)
- AEBP2: (potential, p 1.93e-5)
- ALDH5A1: (validated, p 1.00e-6)
- ATP5PB: (validated, p 3.65e-13)
- COG6: (potential, p 8.88e-10)
- FBXO17: (potential, p 8.93e-4)
- GATAD2A: (potential, p 6.38e-7)
- HEATR5B: (potential, p 1.23e-4)
- TRIM22: (potential, p 2.64e-5)
- FGD5: (validated, p 2.60e-9)
- KLF12: (validated, p 5.10e-7)
- LPCAT3: (potential, p 4.14e-4)
- BAIAP3 (BAI1 associated protein 3): (potential, p 1.67e-5)
- RLF: (validated, p 1.49e-5)
- METTL25: (potential, p 7.90e-7)
- FRK: (potential, p 4.58e-7)
- CYB5B (cytochrome b5 type B): (potential, p 3.80e-6)
- DNAJA2: (potential, p 4.42e-5)
- HERC3: (validated, p 1.47e-8); (validated, p 8.59e-8)
- PSKH1: (potential, p 7.28e-7)
- CERS4: (potential, p 9.06e-7)
- HUNK: (potential, p 4.78e-6)
- SAMD4A: (potential, p 4.78e-4)
- SLC60A1: (potential, p 6.84e-6)
- POPDC2: (validated, p 7.22e-5)
- LAMP1: (potential, p 1.48e-5)
- SST: (potential, p 1.56e-4)
- TRIM3: (potential, p 7.45e-4)
- RANBP2: (potential, p 5.17e-8)
- ANKEF1: (potential, p 4.06e-4)
- SNX7: (potential, p 3.56e-7)
- CLK3: (potential, p 5.16e-4)
- G3BP2: (validated, p 2.76e-7)
- EIF4G2: (potential, p 2.90e-6)
- EIF4A2: (potential, p 1.82e-4)
- SPECC1L: (potential, p 8.93e-6)
- ARL1: (potential, p 7.81e-7)
- TBL1X: (potential, p 2.90e-8)
- CA2: (validated, p 2.13e-8)
- PM20D2: (potential, p 9.96e-5)
- TMEM187: (potential, p 2.02e-5)
- SRPRA: (potential, p 7.38e-4)
- SPINT1: (potential, p 3.32e-7)
- RAPGEF2: (validated, p 4.54e-8)
- PPFIBP2 (PPFIB scaffold protein 2): (validated, p 5.04e-9)
- FOXN2: (potential, p 1.61e-6)
- SMYD3: (potential, p 2.28e-5)
- ZNF385B: (potential, p 4.21e-5)
- DGKE: (validated, p 3.60e-4)
- CRIPT (CXXC repeat containing interactor of PDZ3 domain): (potential, p 2.04e-4)
- DHX29: (potential, p 4.95e-6)
- CARS2: (potential, p 3.39e-6)
- GET3: (potential, p 2.37e-8)
- TRAF6: (validated, p 1.73e-8)
- SRP72: (potential, p 1.34e-6)
- ZBTB44 (zinc finger and BTB domain containing 44): (validated, p 3.25e-8)
- ETF1: (potential, p 3.87e-6)
- ZNF770: (validated, p 1.58e-7)
- KIAA0040: (validated, p 6.13e-5)
- CLN5: (potential, p 7.38e-9)
- NIPBL: (validated, p 1.85e-5)
- NYNRIN: (potential, p 9.01e-5)
- FLT4: (validated, p 5.61e-6)
- CEP104: (validated, p 1.91e-6)
- AFF4: (potential, p 6.29e-9)
- PALS1: (potential, p 5.80e-10)
- LIN7A: (validated, p 5.31e-9)
- SMAP2: (potential, p 5.15e-4)
- SGK1: (potential, p 1.38e-11)
- PRKCH: (potential, p 1.11e-6)
- OGDH: (potential, p 3.38e-11)
- CDKN1B: (potential, p 1.19e-5)
- PLSCR4: (validated, p 3.14e-6)
- ILRUN: (validated, p 3.75e-4)
- USP10: (potential, p 1.57e-5)
- ARNT: (validated, p 9.25e-5)
- DOLK (dolichol kinase): (potential, p 3.74e-4)
- SULT1C4: (potential, p 1.37e-7)
- PINK1: (validated, p 2.55e-15)
- RBM47: (validated, p 3.57e-10)
- IGIP: (validated, p 1.22e-7)
- ZNF835: (validated, p 7.30e-5)
- FBXO22: (potential, p 8.31e-7)
- BICD2: (validated, p 4.26e-5)
- ARHGAP19: (potential, p 1.60e-5)
- CCDC43: (potential, p 1.20e-5)
- ARID4B: (potential, p 2.44e-4)
- RFLNB: (potential, p 7.07e-5)
- UBA2 (ubiquitin like modifier activating enzyme 2): (potential, p 1.83e-4)
- ITPKB: (validated, p 7.25e-6)
- PSAP: (potential, p 6.58e-6)
- ERCC3: (potential, p 2.17e-5)
- ROBO1: (potential, p 5.71e-5)
- RENBP (renin binding protein): (potential, p 2.66e-4)
- PC (pyruvate carboxylase): (potential, p 6.67e-7)
- NPRL2: (potential, p 8.26e-4)
- C1D: (validated, p 2.28e-6)
- DRC4: (potential, p 6.37e-7)
- DELE1: (potential, p 6.38e-8)
- SLC37A2: (potential, p 8.50e-4)
- CMIP: (potential, p 2.59e-4)
- EIF4A3: (potential, p 3.15e-4)
- ZDHHC4: (validated, p 1.18e-8)
- IPO5: (potential, p 2.45e-9)
- UMPS: (validated, p 2.01e-4)
- HNRNPC: (potential, p 3.13e-4)
- FAM168B: (validated, p 5.29e-7)
- PMPCB: (potential, p 8.51e-5)
- PDZD8: (potential, p 9.73e-6)
- CACFD1: (validated, p 9.02e-4)
- CAPN5: (potential, p 2.31e-5)
- REPS2: (potential, p 1.60e-5)
- HPN: (potential, p 4.35e-5)
- TSLIG3C: (potential, p 6.12e-6)
- C1QL3 (complement C1q like 3): (potential, p 5.26e-5)
- PPARA (peroxisome proliferator activated receptor alpha): (validated, p 7.88e-8)
- CCL28: (potential, p 7.15e-5)
- COPS6: (potential, p 3.60e-4)
- MPPED2: (validated, p 1.69e-8)
- GAB1: (validated, p 3.42e-8)
- TATDN3: (potential, p 3.38e-4)
- ERGIC2: (potential, p 2.39e-5)
- MLEC: (potential, p 3.71e-4)
- JKAMP: (potential, p 6.71e-6)
- AKT3 (AKT serine/threonine kinase 3): (validated, p 3.00e-6)
- CCDC90B: (potential, p 1.30e-7)
- RAB5B: (potential, p 3.86e-6)
- GDF7 (growth differentiation factor 7): (validated, p 3.55e-5)
- EFCAB14: (validated, p 9.80e-10)
- SRI: (potential, p 3.24e-5)
- SLC25A21: (potential, p 7.94e-6)
- SAMD14: (potential, p 1.49e-4)
- RALGDS: (potential, p 7.97e-4)
- WDR70: (potential, p 4.10e-6)
- YEATS4: (potential, p 8.62e-6)
- PIK3R4: (potential, p 1.29e-7)
- ZNF800: (potential, p 8.08e-7)
- RAB3GAP1: (potential, p 9.87e-7)
- NPHP1: (potential, p 2.59e-4)
- CFAP418: (potential, p 1.54e-4)
- MIGA1: (validated, p 1.76e-7)
- AP3S2: (potential, p 1.24e-7)
- ARMC1: (potential, p 7.02e-4)
- PHF2: (potential, p 7.73e-4)
- LBR: (potential, p 4.90e-4)
- CREB3: (potential, p 2.54e-6)
- PAF1 (PAF1 component of Paf1/RNA polymerase II complex): (potential, p 3.74e-5)
- AHNAK: (potential, p 4.52e-6)
- ASAH1 (N-acylsphingosine amidohydrolase 1): (validated, p 9.71e-10)
- FLYWCH1: (potential, p 2.57e-4)
- BTG2: (potential, p 6.26e-5)
- PAK2: (potential, p 1.18e-4)
- FIBIN: (potential, p 1.99e-5)
- EPC2: (validated, p 2.09e-5)
- MAP3K5: (potential, p 2.25e-6)
- XPC (XPC complex subunit, DNA damage recognition and repair factor): (validated, p 1.12e-7)
- RAD21: (potential, p 2.87e-5)
- CHIC1: (potential, p 3.10e-6)
- ZNF230: (potential, p 5.98e-4)
- TMEM39A: (potential, p 9.09e-5)
- KANSL1L (KAT8 regulatory NSL complex subunit 1 like): (potential, p 3.00e-5)
- METTL9: (potential, p 2.25e-9)
- MAP4K5: (potential, p 3.86e-4)
- PAK1: (potential, p 4.36e-6)
- AKAP12: (potential, p 1.30e-6)
- ANKRD49: (potential, p 7.92e-4)
- ICA1: (potential, p 2.71e-10)
- WDR89: (potential, p 1.38e-5)
- GAREM1: (validated, p 1.91e-9)
- THAP12: (potential, p 3.16e-4)
- WBP11 (WW domain binding protein 11): (potential, p 9.39e-5)
- SACM1L: (potential, p 1.45e-8)
- GSTM3: (potential, p 8.40e-5)
- TBC1D5: (validated, p 7.22e-6)
- PSMA2: (potential, p 1.36e-5)
- DUSP6: (validated, p 3.36e-7)
- ARL8A (ARF like GTPase 8A): (potential, p 1.86e-4)
- KPNA6: (potential, p 2.78e-4)
- ABCE1: (potential, p 2.93e-5)
- MFN2: (validated, p 2.58e-8)
- PHACTR4: (potential, p 5.85e-4)
- DYSF: (validated, p 2.13e-11)
- PJA1: (potential, p 7.61e-5)
- TRMO (tRNA methyltransferase O): (validated, p 2.60e-11)
- MICOS10: (validated, p 4.15e-8)
- SLC8A1: (potential, p 3.46e-8)
- CTPS1: (potential, p 2.19e-4)
- SLC7A9: (potential, p 7.00e-7)
- LZIC: (potential, p 1.72e-6)
- ERG28: (potential, p 4.37e-4)
- PRELID2: (validated, p 2.16e-7)
- KMT5B (lysine methyltransferase 5B): (potential, p 3.27e-4)
- MRPL44: (validated, p 6.62e-8)
- LIAS: (validated, p 2.03e-5)
- EXOSC3: (potential, p 1.17e-5)
- PNPLA2: (potential, p 4.49e-4)
- FBXO30: (potential, p 7.64e-6)
- PTPRK (protein tyrosine phosphatase receptor type K): (validated, p 5.57e-9)
- MAU2: (potential, p 3.61e-4)
- ADRA2B: (validated, p 3.02e-4)
- ABCB1: (potential, p 2.30e-8)
- RMDN3: (potential, p 2.25e-10)
- ART4: (potential, p 7.63e-4)
- LSM14A: (potential, p 1.14e-5)
- POFUT3: (potential, p 7.51e-6)
- PYROXD1: (potential, p 2.43e-5)
- IFT38: (potential, p 4.33e-7)
- IGF1R (insulin like growth factor 1 receptor): (validated, p 3.89e-9)
- ARB2A: (potential, p 3.87e-8)
- MIDEAS: (potential, p 2.61e-6)
- ACSS2: (potential, p 3.14e-6)
- RER1: (potential, p 3.32e-4)
- MCM3AP: (potential, p 5.10e-6)
- SUMF1: (potential, p 1.58e-5)
- RDX: (potential, p 2.99e-8)
- DNAL4 (dynein axonemal light chain 4): (potential, p 1.68e-5)
- DUSP22: (potential, p 8.07e-5)
- MYOF: (potential, p 4.25e-5)
- PSMC2: (potential, p 2.94e-10)
- CHP1: (potential, p 1.48e-7)
- ZNF587B: (potential, p 7.46e-5)
- PDZK1: (validated, p 1.30e-9)
- ANKRD27: (potential, p 1.50e-5)
- MAMLD1: (potential, p 3.18e-4)
- SMIM10 (small integral membrane protein 10): (potential, p 8.18e-5)
- YME1L1: (potential, p 2.66e-6)
- AARS1: (potential, p 9.29e-6)
- SUCLA2: (validated, p 7.55e-13)
- GPBP1L1: (validated, p 1.03e-5)
- PPP1R16B: (validated, p 2.70e-7)
- IPCEF1 (interaction protein for cytohesin exchange factors 1): (potential, p 6.15e-5)
- XPO4: (potential, p 7.94e-6)
- TYMS: (potential, p 8.73e-6)
- SELENOS (selenoprotein S): (potential, p 9.45e-6)
- ISOC2: (potential, p 4.40e-5)
- COX11: (potential, p 1.07e-7)
- ATP2B4: (potential, p 2.76e-5)
- SNX33: (potential, p 3.95e-5)
- SPOCK2: (potential, p 3.46e-5)
- PDK4 (pyruvate dehydrogenase kinase 4): (potential, p 1.73e-12)
- VPS4B: (validated, p 2.14e-7)
- CREBL2: (validated, p 1.21e-10)
- MCEE: (potential, p 2.07e-5)
- IARS1: (potential, p 3.75e-7)
- MCL1: (potential, p 6.96e-4)
- ARFGEF2 (ARF guanine nucleotide exchange factor 2): (potential, p 1.12e-6)
- RBBP4: (potential, p 2.07e-6)
- ENSG00000272617: (potential, p 4.38e-5)
- GPAT4: (potential, p 1.96e-4)
- ATF1: (potential, p 8.34e-6)
- PEX10: (potential, p 1.26e-6)
- SEC22C: (potential, p 1.24e-5)
- ZC2HC1C: (validated, p 4.67e-10)
- WBP1: (potential, p 3.32e-7)
- SLF1: (potential, p 3.69e-4)
- RPS3 (ribosomal protein S3): (potential, p 5.49e-5)
- JADE3: (validated, p 2.99e-5)
- HPS6: (potential, p 8.34e-7)
- ZNF106: (validated, p 4.35e-7)
- NNT: (potential, p 2.05e-10)
- PIK3C2B: (validated, p 1.16e-6)
- B3GNT2: (potential, p 4.98e-8)
- SLC30A9: (potential, p 1.93e-7)
- SCGN: (validated, p 1.29e-6)
- CHMP2B (charged multivesicular body protein 2B): (potential, p 2.14e-7)
- BCAS2: (potential, p 2.48e-8)
- IDH2: (potential, p 2.20e-5)
- CDK12: (potential, p 2.96e-4)
- DNASE1L1: (potential, p 2.54e-5)
- ARHGEF40: (potential, p 1.05e-5)
- CCNT1 (cyclin T1): (potential, p 5.59e-5)
- DYNLRB2: (potential, p 3.04e-5)
- FAHD1 (FAH domain containing oxaloacetate decarboxylase 1): (potential, p 2.30e-10)
- KANK2: (potential, p 3.81e-4)
- ALKBH1: (validated, p 1.53e-6)
- UBE2K: (validated, p 8.76e-6)
- GUSB: (potential, p 8.02e-5)
- HHAT: (potential, p 3.29e-6)
- STX3 (syntaxin 3): (potential, p 3.67e-7)
- LCMT1: (potential, p 3.60e-4)
- APTX: (validated, p 1.39e-7)
- HDAC11: (validated, p 6.96e-8)
- ZNF222: (potential, p 1.16e-5)
- NUDT6: (potential, p 3.22e-6)
- FABP3: (potential, p 1.43e-4)
- HNF1A: (potential, p 1.22e-6)
- LYPD5: (potential, p 1.83e-5)
- BRMS1L: (potential, p 7.30e-8)
- TNFRSF14: (potential, p 5.65e-6)
- HBB: (potential, p 4.13e-7)
- B3GALT9: (validated, p 3.59e-9)
- PPME1 (protein phosphatase methylesterase 1): (potential, p 2.89e-5)
- PARS2: (validated, p 3.68e-7)
- FZR1: (potential, p 6.28e-4)
- TAF11: (potential, p 9.27e-4)
- NKRF (NFKB repressing factor): (potential, p 1.86e-5)
- CENPV: (potential, p 2.13e-7)
- CCDC69: (potential, p 8.50e-6)
- SLC25A4: (validated, p 2.03e-7)
- A4GALT: (potential, p 2.49e-4)
- SMIM32: (potential, p 5.08e-5)
- ELMO1: (potential, p 5.94e-4)
- SLC51A: (validated, p 1.60e-6)
- APBB1IP: (potential, p 1.72e-4)
- SPATA18 (spermatogenesis associated 18): (potential, p 5.14e-14)
- ABCA1: (potential, p 4.66e-4)
- UFSP2 (UFM1 specific peptidase 2): (validated, p 3.19e-8)
- PFKL: (potential, p 3.38e-6)
- UQCC1: (potential, p 1.58e-4)
- SERBP1 (SERPINE1 mRNA binding protein 1): (potential, p 3.64e-7)
- IQCH: (potential, p 6.75e-5)
- ACBD5: (potential, p 2.54e-7)
- RBPMS2: (validated, p 6.88e-6)
- SVIP: (potential, p 6.47e-9)
- SPARCL1: (potential, p 3.48e-6)
- HSPA9 (heat shock protein family A (Hsp70) member 9): (potential, p 5.36e-9)
- MEAF6: (potential, p 2.81e-7)
- CNGA1: (potential, p 5.64e-5)
- CCDC8: (potential, p 7.54e-4)
- C1GALT1C1: (potential, p 1.04e-6)
- E2F5: (potential, p 2.09e-6)
- REEP5: (validated, p 2.30e-8)
- SLCO4C1: (potential, p 3.80e-8)
- PRCP: (potential, p 2.28e-5)
- HNRNPUL2: (potential, p 2.74e-6)
- ALPL (alkaline phosphatase, biomineralization associated): (validated, p 3.12e-4)
- KLF7: (potential, p 5.62e-7)
- ACVR2A: (validated, p 6.18e-9)
- AGO1: (validated, p 2.04e-7)
- POP4: (potential, p 2.07e-5)
- EVA1C: (potential, p 5.60e-5)
- LGR4: (potential, p 3.93e-9)
- CAMSAP1: (potential, p 5.10e-7)
- HSD17B12: (potential, p 1.17e-6)
- CTDSP2: (validated, p 1.81e-5)
- TTC9: (potential, p 3.56e-7)
- ATG4C: (potential, p 4.18e-7)
- GATB: (validated, p 3.09e-8)
- GTPBP10: (potential, p 4.50e-7)
- CLIC2: (potential, p 7.63e-5)
- SLC12A7: (validated, p 2.48e-7)
- HBA1: (potential, p 2.23e-5)
- SQOR: (potential, p 4.65e-5)
- CHADL (chondroadherin like): (validated, p 2.83e-4)
- MPC1: (potential, p 1.71e-7)
- SMYD2: (potential, p 5.47e-9)
- MDH2: (potential, p 2.76e-4)
- RPL7L1: (potential, p 7.79e-4)
- SNX11: (potential, p 5.68e-5)
- DOCK4: (potential, p 2.05e-6)
- CHD4: (potential, p 1.43e-4)
- HDIP1: (potential, p 6.18e-4)
- CMTM8: (potential, p 1.15e-8)
- TCF21: (potential, p 6.28e-4)
- ALB (albumin): (validated, p 3.80e-4)
- AASDH: (validated, p 2.91e-6)
- MYL12A: (potential, p 1.32e-4)
- PHF3: (validated, p 1.87e-6)
- FAABTP: (potential, p 2.55e-6)
- MEGF9: (validated, p 6.94e-10)
- KIFAP3: (potential, p 3.55e-5)
- OTUD1: (validated, p 5.78e-8)
- DKC1: (potential, p 4.00e-4)
- NAA35: (potential, p 9.23e-6)
- FAF2: (potential, p 4.49e-6)
- MTHFD1: (potential, p 1.21e-8)
- POLI: (validated, p 1.09e-6)
- ANKRD42: (potential, p 2.64e-4)
- TMEM97: (potential, p 6.10e-4)
- TMEM176A: (potential, p 2.03e-4)
- ANKRD13C (ankyrin repeat domain 13C): (potential, p 1.02e-5)
- AQP1: (validated, p 6.00e-14)
- YTHDF2: (potential, p 7.45e-7)
- FH: (potential, p 2.05e-5)
- TDP2: (potential, p 6.13e-8)
- MAPRE2: (validated, p 2.77e-6)
- FILIP1: (potential, p 6.95e-6)
- ATG3 (autophagy related 3): (potential, p 7.50e-6)
- ATP7B: (potential, p 3.74e-10)
- ACSL1: (potential, p 2.63e-7)
- CPT1A: (validated, p 6.86e-8)
- CDHR2: (validated, p 2.11e-4)
- RBMS2: (validated, p 5.32e-7)
- NOSIP: (potential, p 5.28e-4)
- TMED10 (transmembrane p24 trafficking protein 10): (potential, p 1.82e-6)
- DPY19L4: (potential, p 3.16e-5)
- SNX12: (potential, p 4.25e-6)
- FAM227B: (validated, p 6.12e-9)
- MAOB (monoamine oxidase B): (potential, p 2.86e-7)
- RALB: (validated, p 1.95e-9)
- PTPN9: (validated, p 2.29e-7)
- CNOT6L: (validated, p 3.21e-8)
- UBXN4: (potential, p 1.25e-6)
- MCC: (validated, p 1.02e-5)
- TUBGCP4: (potential, p 2.01e-4)
- PIAS1: (validated, p 4.11e-8)
- DGKH: (potential, p 8.65e-5)
- NECTIN3 (nectin cell adhesion molecule 3): (potential, p 2.94e-8)
- NPRL3: (potential, p 2.70e-4)
- SWAP70: (validated, p 4.51e-8)
- INIP: (potential, p 2.59e-8)
- TMTC1: (potential, p 1.85e-9)
- HIP1: (validated, p 4.60e-4)
- SARAF (store-operated calcium entry associated regulatory factor): (validated, p 4.88e-10)
- REXO4: (potential, p 1.50e-5)
- AHR: (potential, p 1.68e-6)
- AKAP9: (validated, p 8.94e-5)
- HINT2: (potential, p 2.53e-6)
- PPP1R21: (potential, p 1.16e-9)
- PWP1: (potential, p 6.11e-5)
- AFG1L: (potential, p 3.33e-6)
- SOCS7 (suppressor of cytokine signaling 7): (potential, p 5.90e-4)
- TRIM41: (potential, p 5.72e-9)
- LNX2: (validated, p 1.80e-10)
- MPEG1: (potential, p 4.66e-4)
- RRAGC: (potential, p 1.14e-8)
- STK38L: (potential, p 4.85e-4)
- TSPAN4: (potential, p 8.98e-4)
- MAP3K1: (validated, p 2.68e-8)
- FAN1: (potential, p 1.23e-4)
- HYCC2: (potential, p 2.14e-4)
- NSMF: (potential, p 2.65e-5)
- DYNC1LI1 (dynein cytoplasmic 1 light intermediate chain 1): (potential, p 1.12e-8)
- GPR4: (validated, p 7.25e-5)
- GCC1: (potential, p 3.00e-6)
- ZNF860: (potential, p 3.33e-4)
- SLC17A5: (potential, p 5.00e-6)
- PLSCR1: (potential, p 7.04e-6)
- SMARCAD1: (potential, p 6.23e-5)
- ENSG00000267952: (potential, p 7.46e-4)
- RNF31: (potential, p 1.48e-5)
- TPT1 (tumor protein, translationally-controlled 1): (validated, p 2.19e-5)
- SHLD1: (potential, p 3.30e-4)
- NDUFB5: (potential, p 6.49e-6)
- JMY: (potential, p 7.10e-5)
- GSK3A (glycogen synthase kinase 3 alpha): (potential, p 6.19e-5)
- TIGD2: (potential, p 3.13e-5)
- PCNP: (potential, p 1.78e-5)
- MFSD1: (potential, p 1.36e-6)
- TEK: (validated, p 3.45e-13)
- F11R: (potential, p 8.87e-6)
- TRAPPC4: (validated, p 3.30e-4)
- ENOPH1: (potential, p 1.35e-5)
- PRAG1: (potential, p 1.29e-5)
- TXNDC11: (potential, p 1.24e-6)
- MINDY1: (validated, p 7.56e-8)
- OR2T10: (potential, p 2.75e-5)
- SYNJ1: (potential, p 4.81e-4)
- RGL1: (potential, p 3.26e-8)
- COL15A1: (potential, p 7.29e-4)
- RARB (retinoic acid receptor beta): (validated, p 2.12e-9)
- TMEM245: (validated, p 4.12e-9)
- ENTPD2: (potential, p 1.63e-5)
- QDPR: (potential, p 8.32e-6)
- CLDN2: (potential, p 8.01e-6)
- POLE3: (potential, p 3.59e-7)
- CTSO: (potential, p 2.75e-7)
- ST20-MTHFS: (potential, p 2.92e-7)
- RB1: (potential, p 2.72e-8)
- APEH: (potential, p 1.44e-6)
- NRCAM (neuronal cell adhesion molecule): (potential, p 6.74e-6)
- TIMM9: (potential, p 2.38e-5)
- CREG1 (cellular repressor of E1A stimulated genes 1): (potential, p 2.33e-5)
- NEMF (nuclear export mediator factor): (validated, p 2.51e-7)
- SDHB: (potential, p 4.70e-11)
- DTNBP1: (potential, p 6.32e-4)
- BCLAF3: (validated, p 3.92e-6)
- KMT2E: (validated, p 3.55e-5)
- CCDC25: (potential, p 1.89e-7)
- ARSG: (potential, p 1.93e-5)
- ZNF782: (validated, p 6.64e-5)
- UBE2D2: (potential, p 5.57e-5)
- SNX5: (potential, p 3.10e-6)
- SLC6A3: (potential, p 8.63e-6)
- SPA17 (sperm autoantigenic protein 17): (potential, p 5.53e-5)
- TMEM127: (potential, p 1.09e-6)
- LRRC70: (potential, p 5.65e-7)
- BRD3OS: (potential, p 6.06e-9)
- ZNF649 (zinc finger protein 649): (validated, p 1.39e-6)
- HAVCR2: (potential, p 2.67e-4)
- ADCY5: (potential, p 4.14e-10)
- CERT1 (ceramide transporter 1): (potential, p 4.56e-9)
- REEP3: (potential, p 7.51e-6)
- CHD6 (chromodomain helicase DNA binding protein 6): (validated, p 2.08e-5)
- DENND6A: (potential, p 1.64e-4)
- NRP1: (validated, p 4.67e-7)
- LRRFIP1: (potential, p 6.06e-4)
- BUB3: (potential, p 1.03e-5)
- MBTPS1: (potential, p 1.93e-8)
- ARSF: (validated, p 3.42e-6)
- IPO7: (potential, p 7.21e-5)
- KLHL27: (validated, p 2.47e-7)
- AKAP11 (A-kinase anchoring protein 11): (potential, p 6.82e-7)
- HDHD5: (potential, p 2.76e-5)
- ATRN: (potential, p 3.10e-6)
- MCU: (potential, p 1.99e-7)
- SRFBP1: (potential, p 1.56e-6)
- LRP6: (validated, p 7.25e-6)
- NME7: (potential, p 1.78e-5)
- RPS29: (potential, p 5.97e-6)
- ARAP3: (validated, p 1.59e-5)
- FBXL16: (validated, p 8.64e-8)
- APH1A (aph-1A gamma-secretase subunit): (potential, p 1.08e-4)
- PMS2: (potential, p 3.53e-4)
- ARHGAP12: (potential, p 2.23e-7)
- CCNYL1: (potential, p 6.09e-7)
- NUDCD3: (validated, p 1.49e-4)
- ETS2: (validated, p 5.69e-4)
- PKHD1: (potential, p 1.63e-8)
- MRS2: (potential, p 1.20e-5)
- DCTD (dCMP deaminase): (potential, p 1.69e-5)
- SCN4A: (potential, p 1.24e-7)
- KLRF1: (potential, p 2.25e-6)
- SOX6: (potential, p 2.80e-9)
- CLEC1A: (validated, p 4.62e-5)
- BRD1: (validated, p 1.34e-5)
- ITM2B: (validated, p 1.36e-6)
- APBB2 (amyloid beta precursor protein binding family B member 2): (potential, p 1.12e-4)
- RRAS2 (RAS related 2): (potential, p 1.00e-4)
- FBXO36: (potential, p 5.83e-6)
- ICE1: (potential, p 1.14e-4)
- UGT2B11: (potential, p 5.36e-7)
- HNRNPK: (validated, p 4.38e-7)
- ZBTB33: (potential, p 2.84e-5)
- ELAC1 (elaC ribonuclease Z 1): (potential, p 9.97e-5)
- EXOSC2 (exosome component 2): (potential, p 4.74e-7)
- CA5B: (potential, p 1.60e-7)
- SLC16A11: (potential, p 7.38e-6)
- DAB2IP (DAB2 interacting protein): (validated, p 1.12e-10)
- KL: (potential, p 5.65e-13)
- CCT4: (potential, p 1.33e-6)
- ANOS1: (potential, p 7.12e-5)
- RNF4: (potential, p 8.23e-5)
- FNIP2: (potential, p 4.76e-9)
- SUPV3L1: (potential, p 1.15e-5)
- ZC3H12C: (validated, p 2.16e-10)
- KANK3: (validated, p 1.99e-7)
- SLC1A4 (solute carrier family 1 member 4): (potential, p 3.75e-5)
- USP19: (validated, p 1.80e-6)
- LGMN: (potential, p 1.90e-4)
- MRPL46: (validated, p 3.18e-10)
- NDUFAF5: (potential, p 2.40e-5)
- KBTBD7: (validated, p 1.28e-7)
- PSMF1: (potential, p 6.92e-4)
- FLOT1: (potential, p 1.77e-4)
- PNPO: (potential, p 4.32e-5)
- GGNBP2: (validated, p 4.16e-6)
- ZFP28: (validated, p 8.04e-4)

Gene class: Favorable prognostic genes in Kidney Renal Clear Cell Carcinoma (TCGA)
